Gene list: ENO3
Species: Homo sapiens
Database: Harmonizome dataset Pathway Commons Protein-Protein Interactions
Description: enolase 3 (beta, muscle). This gene encodes one of the three enolase isoenzymes found in mammals. This isoenzyme is found in skeletal muscle cells in the adult where it may play a role in muscle development and regeneration. A switch from alpha enolase to beta enolase occurs in muscle tissue during development in rodents. Mutations in this gene have be associated glycogen storage disease. Alternatively spliced transcript variants encoding different isoforms have been described.[provided by RefSeq, Jul 2010] (NCBI Entrez Gene Database, 2027)
Link: http://www.ncbi.nlm.nih.gov/gene/2027
Set type: interacting protein
Association: protein-protein associations from low-throughput or high-throughput protein-protein interaction data
Measurement: association by data aggregation

Genes (210):
YWHAB, SUMO1, ATP1A1, DRC4, DYNLL1, DDAH1, CEP290, CDIPT, TRIM63, UBE2V1, BPNT1, PGAM1, RCN2, TPI1, FSCN1, TCAP, RRBP1, HSPA5, MYH9, SQOR, SPRR2D, PSMB1, FAR1, ERC2, SERPINH1,
UBE2K, HIRIP3, PKM, NEFM, GNAI1, CRISPLD2, IQCB1, HSPA6, HADHB, ACTB, TUBB6, HSP90AA1, PAFAH1B1, TRAPPC2, NEB, PFDN2, CALB1, EEF1A1, HNRNPA2B1, PSMA1, MAPRE1, DNAJA1, FLNC, PGK1, GDI2,
NUP188, PSMA3, HNRNPA1, CALCOCO2, FBXO2, HNRNPK, MSR1, ECH1, DPYSL2, HBA2, RAB14, SYNCRIP, CPLX1, HSPB1, PSMB7, TUBB3, ATP5F1A, NAP1L1, SPRR2B, TUBB2A, PSMA7, H1-6, PSMB5, SPATA24, HRNR,
TUBB, GSTM1, ENO1, IQGAP3, HSPA9, PCP4L1, ILF2, SPRR2G, TUBB2B, HNRNPAB, HNRNPF, PSMA5, DNM1, TUBA4A, PSMB6, ASPH, GUK1, GEMIN4, ATP6V1G2, TWF2, PTPN11, GAPDH, FH, EMD, GRB10,
SMN2, LTN1, TUBA1B, CALM1, FLG2, XPOT, PRDX1, FYCO1, PSMB2, DSG1, QDPR, RAB1A, PIP, H1-1, PSMA4, NEFH, PSMA2, TKFC, SYN2, SKP1, LPCAT2, DCTN1, HNRNPD, SH3BGRL2, EXOC1,
ADAR, STXBP1, ILF3, FLNA, DCD, VAMP2, HNRNPU, MAG, RNH1, HNRNPR, SEC16A, PSMA6, SVOPL, HSPA8, PEA15, THBS1, TUBB8, MAN2A2, CKMT1A, ANGPT2, TUBA1C, IGHG1, SGCG, PPP3R1, SNAPIN,
MRPL16, GDI1, ANXA2, SPRR2E, CAB39, GPI, ITGA11, LOX, DHX9, APP, GEMIN2, SPRR2A, YBX1, BOLA2, MTMR14, ALB, LDHAL6A, TRIM21, HNRNPC, EXOC4, SGPL1, TUBB4B, SLC25A3, PGD, ENO2,
TUBA4B, TTN, PCP4, CKM, UBC, RAB35, GPC4, DTD1, DSP, SPTB, ANKAR, MYO1C, PNKD, PEBP1, RAB3C, UCHL1, KALRN, MAP1B, CNTNAP2, JUP, EIF5A, PSMB3, NUDT3, CALU, TUBA1A,
ALDOA, OXCT1, PGM1, CKB, PRKDC, HADHA, RBMX, SLC5A3, UBE3B, MDH1
